Organism: Homo sapiens
Source: Probes & Drugs

Targets (4):
- IP6K1 (inositol hexakisphosphate kinase 1): biochemical pActivity 8.05
- IPMK (inositol polyphosphate multikinase): biochemical pActivity 7.26
- IP6K2 (inositol hexakisphosphate kinase 2): biochemical pActivity 7.13
- IP6K3 (inositol hexakisphosphate kinase 3): biochemical pActivity 6.25

Compound: UNC7467
